Demethoxycurcumin
Homo sapiens, Probes & Drugs

Targets (5):
- SRTA: biochemical pActivity 4.15
- AKR1B1 (aldo-keto reductase family 1 member B): biochemical pActivity 5.92
- ABCB1 (ATP binding cassette subfamily B member 1): cellular pActivity 5.81
- MAOB (monoamine oxidase B): biochemical pActivity 5.61
- MAOA (monoamine oxidase A): biochemical pActivity 6.04
